Organism: Rattus norvegicus
Source: Enrichr library MoTrPAC 2023
Set type: genes responding to endurance training in rat tissues
Resource: https://motrpac-data.org/

Down-regulated or lower (25):
Lrrc25, Syne4, Podnl1, Il2rg, Cotl1, Smarcb1, Pou2f2, Sele, Gata1, Lsp1, AABR07034273.1, Dapp1, Tgfbi, Ctsz, Pld4, Mki67, Bcat1, Uhrf1, AABR07029963.1, Fam131a, Top2a, RT1-Db1, Csf2rb, Def6, Ms4a7

Set: T66-Lung Female 4W
